GO term: formaldehyde catabolic process
Species: Caenorhabditis elegans
Database: Gene Ontology annotations
Description: The chemical reactions and pathways resulting in the breakdown of formaldehyde (methanal, H2C=O), the simplest aldehyde.
Identifier: GO:0046294
Synonyms: formaldehyde breakdown; formaldehyde catabolism; formaldehyde degradation; methanal catabolic process; methanal catabolism
Parent terms: is a small molecule catabolic process; is a aldehyde catabolic process; is a formaldehyde metabolic process; is a cellular detoxification of aldehyde
Aspect: biological process
Evidence codes: IBA biological aspect of ancestor; IEA electronic annotation

Genes annotated directly (2):
- adh-5 (Alcohol dehydrogenase class-3): involved in, IEA; IBA
- Y48G10A.1 (S-formylglutathione hydrolase): involved in, IEA
